Compound: Nelfinavir mesylate
Species: Homo sapiens
Database: DSigDB
Evidence: approved drug, ChEMBL activity

Targets (4):
- ATXN2 (ataxin 2): Potency 11220.2 nM
- CYP3A4 (cytochrome P450 family 3 subfamily A member 4): Potency 1584.9 nM
- NFE2L2 (NFE2 like bZIP transcription factor 2): Potency 26603.2 nM
- RORC (RAR related orphan receptor C): Potency 8412.7 nM
